GO term: mucociliary clearance
Species: Canis lupus familiaris
Database: Gene Ontology annotations
Description: The respiratory system process driven by motile cilia on epithelial cells of the respiratory tract by which mucus and associated inhaled particles and pathogens trapped within it are moved out of the airways.
Identifier: GO:0120197
Synonyms: mucociliary transport
Parent terms: is a respiratory system process; is a epithelial cilium movement involved in extracellular fluid movement
Aspect: biological process
Evidence codes: IEA electronic annotation

Genes annotated directly (1):
- ODAD4 (outer dynein arm docking complex subunit 4): involved in, IEA
